Relations of Homo sapiens PPP2R5B in MSigDB transcription factor motif sets, through Pathway Commons

PPP2R5B has its expression controlled by ATF3; ATF4; CREB1; GCM1; JUN; MEIS1; MYB; MYOD1; NF1; PAX4; TFAP2A; TP53; VDR.